Organism: Mus musculus
Source: miEAA, GO Annotations indirect mature

microRNAs (150):
mmu-miR-574-5p, mmu-miR-743b-3p, mmu-miR-669m-3p, mmu-miR-137-3p, mmu-miR-742-3p, mmu-miR-466f-5p, mmu-miR-466m-3p, mmu-miR-297b-3p, mmu-miR-881-3p, mmu-miR-1195, mmu-miR-686, mmu-miR-342-3p, mmu-miR-10b-5p, mmu-miR-673-3p, mmu-miR-5125, mmu-let-7b-5p, mmu-miR-328-3p, mmu-miR-24-3p, mmu-miR-466l-5p, mmu-miR-301b-3p, mmu-miR-466n-3p, mmu-miR-499-5p, mmu-miR-30e-5p, mmu-miR-149-5p, mmu-miR-466h-5p,
mmu-miR-466p-3p, mmu-miR-3961, mmu-miR-381-3p, mmu-miR-669c-3p, mmu-miR-7b-5p, mmu-miR-223-3p, mmu-miR-876-5p, mmu-miR-669m-5p, mmu-miR-92a-3p, mmu-miR-5121, mmu-miR-706, mmu-miR-1928, mmu-miR-466d-5p, mmu-miR-1199-5p, mmu-miR-3100-3p, mmu-miR-290a-5p, mmu-miR-466o-3p, mmu-miR-704, mmu-miR-1933-5p, mmu-miR-3085-3p, mmu-miR-1956, mmu-miR-3110-5p, mmu-miR-181b-5p, mmu-miR-466d-3p, mmu-miR-222-3p,
mmu-miR-362-3p, mmu-miR-425-5p, mmu-miR-302a-3p, mmu-miR-692, mmu-miR-3473d, mmu-miR-541-5p, mmu-miR-466e-3p, mmu-miR-743a-3p, mmu-miR-466m-5p, mmu-miR-466n-5p, mmu-miR-19b-3p, mmu-miR-145a-5p, mmu-miR-1981-5p, mmu-miR-294-3p, mmu-miR-665-3p, mmu-miR-467f, mmu-miR-337-3p, mmu-miR-340-5p, mmu-miR-136-5p, mmu-miR-1b-5p, mmu-miR-467g, mmu-miR-377-3p, mmu-miR-105, mmu-miR-376c-3p, mmu-miR-181c-5p,
mmu-miR-466j, mmu-miR-181d-5p, mmu-miR-302b-3p, mmu-miR-5127, mmu-miR-3089-5p, mmu-miR-758-3p, mmu-miR-221-3p, mmu-miR-150-5p, mmu-miR-883b-5p, mmu-miR-17-5p, mmu-miR-669f-3p, mmu-miR-679-5p, mmu-miR-466c-3p, mmu-miR-324-3p, mmu-miR-26a-5p, mmu-miR-214-3p, mmu-miR-466i-5p, mmu-miR-5104, mmu-miR-542-3p, mmu-miR-338-3p, mmu-miR-3059-5p, mmu-miR-297a-5p, mmu-miR-871-5p, mmu-miR-1843a-5p, mmu-miR-295-3p,
mmu-miR-466i-3p, mmu-miR-1194, mmu-miR-1971, mmu-miR-687, mmu-miR-674-5p, mmu-miR-302d-3p, mmu-miR-470-5p, mmu-miR-452-3p, mmu-miR-15a-5p, mmu-miR-3967, mmu-miR-539-3p, mmu-miR-362-5p, mmu-miR-181a-5p, mmu-miR-3470b, mmu-miR-9-5p, mmu-miR-1896, mmu-miR-10a-5p, mmu-miR-3073a-5p, mmu-miR-125b-5p, mmu-miR-125a-5p, mmu-miR-3113-5p, mmu-miR-291a-3p, mmu-miR-190a-5p, mmu-miR-590-3p, mmu-miR-3064-5p,
mmu-miR-5124a, mmu-miR-3474, mmu-miR-126a-5p, mmu-miR-804, mmu-miR-466q, mmu-miR-329-3p, mmu-miR-466k, mmu-miR-3082-5p, mmu-miR-466a-3p, mmu-miR-582-3p, mmu-miR-5135, mmu-miR-543-3p, mmu-miR-466f-3p, mmu-miR-192-5p, mmu-miR-34a-5p, mmu-miR-339-5p, mmu-miR-292a-5p, mmu-miR-34b-5p, mmu-miR-140-5p, mmu-miR-124-3p, mmu-miR-363-5p, mmu-miR-3087-3p, mmu-miR-466b-3p, mmu-miR-672-3p, mmu-miR-1264-3p

microRNA set: chromosome, telomeric region (GO:0000781)
